# preterm premature rupture of the membranes

Organism: Homo sapiens
Source: Alliance of Genome Resources disease annotations
Evidence codes: IAGP association of genotype and phenotype; IEP expression pattern

A female reproductive system disease characterized by rupture of chorioamniotic membranes before 37 weeks of gestation.

Associated genes (3):
- TFPI (tissue factor pathway inhibitor): marker, IEP PMID:19012190
- SERPINH1 (serpin family H member 1): implicated, IAGP
- F3 (coagulation factor III, tissue factor): marker, IEP PMID:19012190

Identifier: DOID:0111144
Synonyms: PPROM; preterm premature rupture of fetal membranes; preterm PROM (pregnancy)
Parent terms: is a female reproductive system disease; is a Fetal Membranes, Premature Rupture
